# nuclear replication fork

Organism: Rattus norvegicus
Source: Gene Ontology annotations
Aspect: cellular component
Evidence codes: IBA biological aspect of ancestor; IEA electronic annotation; ISO sequence orthology; ISS sequence or structural similarity

The Y-shaped region of a nuclear replicating DNA molecule, resulting from the separation of the DNA strands and in which the synthesis of new strands takes place. Also includes associated protein complexes.

Genes annotated directly (11):
- Wdhd1 (WD repeat and HMG-box DNA binding protein 1): is active in, IBA
- Eme2 (essential meiotic structure-specific endonuclease subunit 2): is active in, IEA; ISO
- Baz1b (bromodomain adjacent to zinc finger domain, 1B): colocalizes with, IEA | located in, ISO
- Smarca5 (SNF2 related chromatin remodeling ATPase 5): colocalizes with, IEA | located in, ISO
- Parp1 (poly (ADP-ribose) polymerase 1): is active in, ISS; IEA; ISO
- Mus81 (MUS81 structure-specific endonuclease subunit): is active in, IEA; ISO | located in, IEA
- Tonsl (tonsoku-like, DNA repair protein): is active in, IBA; ISO | located in, ISS; IEA; ISO
- Carm1 (coactivator-associated arginine methyltransferase 1): is active in, ISS; IEA; ISO
- Mms22l (MMS22-like, DNA repair protein): is active in, IBA; ISO | located in, IEA; ISO
- Mcm10 (minichromosome maintenance 10 replication initiation factor): is active in, IBA
- Smarcal1 (SNF2 related chromatin remodeling annealing helicase 1): is active in, IBA

Genes annotated directly: located in, IEA; ISO (7):
- Smarcad1 (SNF2 related chromatin remodeling ATPase with DExD box 1)
- Xrcc3 (X-ray repair cross complementing 3)
- Rad51c (RAD51 paralog C)
- Pcna (proliferating cell nuclear antigen)
- Zmiz2 (zinc finger, MIZ-type containing 2)
- Rev1 (REV1, DNA directed polymerase)
- Trex1 (three prime repair exonuclease 1)

Genes annotated directly: located in, ISO (4):
Etaa1, Zranb3, Hltf, LOC134486336

Further genes annotated to more specific terms (23):
Bcas2, Cdc5l, Ercc5, Helb, LOC134479640, Plrg1, Pola1, Pola2, Pold1, Pold2, Pold3, Pold4, Prim1, Prim2, Prpf19, Rpa1, Rpa2, Rpa3, Rpa3l1, Timeless, Tipin, Twnk, Xpa

Identifier: GO:0043596
Parent terms: is a replication fork; part of nuclear chromosome
Child terms with annotated genes: replication fork protection complex (2); nuclear replisome (23)
